# MP_ABNORMAL_PULMONARY_VALVE_CUSP_MORPHOLOGY

Organism: Mus musculus
Source: MSigDB 2026.2.Mm, Mammalian Phenotype Ontology

any structural anomaly of the three fibrous triangular components and associated flap of the pulmonary valve

Members (26):
- 4933434E20Rik
- Ackr3 (atypical chemokine receptor 3)
- Actn2 (actinin alpha 2)
- Adam17 (a disintegrin and metallopeptidase domain 17)
- Adam19 (ADAM metallopeptidase domain 19)
- B9d2 (B9 protein domain 2)
- Capza2 (capping actin protein of muscle Z-line subunit alpha 2)
- Cir1
- D930028M14Rik (RIKEN cDNA D930028M14 gene)
- Egr2 (early growth response 2)
- Foxc1 (forkhead box C1)
- Gata4 (GATA binding protein 4)
- H13 (histocompatibility 13)
- Hey2 (hairy/enhancer-of-split related with YRPW motif 2)
- Hoxa3 (homeobox A3)
- Matr3 (matrin 3)
- Nfatc1 (nuclear factor of activated T cells, cytoplasmic, calcineurin dependent 1)
- Ntf3 (neurotrophin 3)
- Prrc2b (proline-rich coiled-coil 2B)
- Sh3pxd2a (SH3 and PX domains 2A)
- Ssr2 (signal sequence receptor, beta)
- Tcf7l2 (transcription factor 7 like 2, T cell specific, HMG box)
- Tgfb2 (transforming growth factor, beta 2)
- Trappc9 (trafficking protein particle complex 9)
- Vgll4 (vestigial like family member 4)
- Wrn (Werner syndrome RecQ like helicase)

Exact source: MP:0010602
